GO term: phosphate-containing compound metabolic process
Species: Macaca mulatta
Database: Gene Ontology annotations
Description: The chemical reactions and pathways involving the phosphate group, the anion or salt of any phosphoric acid.
Identifier: GO:0006796
Synonyms: phosphate metabolism
Parent terms: is a metabolic process
Child terms with annotated genes: phosphorylation (20); dephosphorylation (43)
Aspect: biological process
Evidence codes: IBA biological aspect of ancestor; IEA electronic annotation; ISS sequence or structural similarity

Genes annotated directly (3):
- TGFB1 (transforming growth factor beta 1): involved in, IEA; ISS
- PPA1 (inorganic pyrophosphatase 1): involved in, IEA; IBA
- PPA2 (inorganic pyrophosphatase 2): involved in, IEA; IBA

Genes annotated directly: involved in, IEA (5):
- ENPP1 (ectonucleotide pyrophosphatase/phosphodiesterase 1)
- ENPP3 (ectonucleotide pyrophosphatase/phosphodiesterase 3)
- EPM2A (EPM2A glucan phosphatase, laforin)
- IMPA1 (inositol monophosphatase 1)
- LHPP (phospholysine phosphohistidine inorganic pyrophosphate phosphatase)

Further genes annotated to more specific terms (61):
BPNT1 BPNT2 DGKA DGKB DGKD DGKE DGKG DGKI DGKQ DGKZ EPHX2 FCSK FGGY FIG4 GALK1 GALK2 GNPTAB GNPTG HK1 IMPA2 INPP1 INPP5A INPP5B INPP5D INPP5E
INPP5F INPP5J INPP5K INPPL1 INSR MOS MTM1 MTMR1 MTMR2 MTMR3 MTMR4 MTMR6 MTMR7 MTMR8 MTMR9 OCRL PIP4P1 PIP4P2 PLPP1 PLPP3 PLPP5 PLPP6 PLPPR1 PLPPR2 PLPPR3
PLPPR4 PLPPR5 PTEN PTPN22 RBKS SACM1L SGPP1 SGPP2 SYNJ1 SYNJ2 TKFC
